# poly(A) binding

Organism: Homo sapiens
Source: Harmonizome dataset GO Molecular Function Annotations 2025
Set type: molecular function
Association: gene-molecular function associations from curated gene annotations
Measurement: association by literature curation

Interacting selectively and non-covalently with a sequence of adenylyl residues in an RNA molecule, such as the poly(A) tail, a sequence of adenylyl residues at the 3' end of eukaryotic mRNA. (Gene Ontology, GO_0008143)

Genes (25):
- KHDRBS2 (KH RNA binding domain containing, signal transduction associated 2)
- DDX1 (DEAD-box helicase 1)
- PABPC4L (poly(A) binding protein cytoplasmic 4 like)
- PABPC5 (poly(A) binding protein cytoplasmic 5)
- ZC3H14 (zinc finger CCCH-type containing 14)
- PABPN1L (PABPN1 like, cytoplasmic)
- PABPC1L (poly(A) binding protein cytoplasmic 1 like)
- PAN3 (poly(A) specific ribonuclease subunit PAN3)
- PABPC1L2A (poly(A) binding protein cytoplasmic 1 like 2A)
- ELAVL4 (ELAV like RNA binding protein 4)
- RBMS3 (RNA binding motif single stranded interacting protein 3)
- HNRNPU (heterogeneous nuclear ribonucleoprotein U)
- RBMS1 (RNA binding motif single stranded interacting protein 1)
- PABPN1 (poly(A) binding protein nuclear 1)
- PPIE (peptidylprolyl isomerase E)
- PABPC1 (poly(A) binding protein cytoplasmic 1)
- KHDRBS1 (KH RNA binding domain containing, signal transduction associated 1)
- PABPC3 (poly(A) binding protein cytoplasmic 3)
- HNRNPDL (heterogeneous nuclear ribonucleoprotein D like)
- PABPC4 (poly(A) binding protein cytoplasmic 4)
- TIA1 (TIA1 cytotoxic granule associated RNA binding protein)
- DDX3X (DEAD-box helicase 3 X-linked)
- EIF4A3 (eukaryotic translation initiation factor 4A3)
- LARP4 (La ribonucleoprotein 4)
- RBMS2 (RNA binding motif single stranded interacting protein 2)

Link: http://amigo.geneontology.org/amigo/term/GO:0008143
